# signal transduction involved in filamentous growth

Organism: Saccharomyces cerevisiae S288C
Source: Gene Ontology annotations
Aspect: biological process
Evidence codes: IBA biological aspect of ancestor; IEA electronic annotation; IGI genetic interaction; IMP mutant phenotype; IPI physical interaction

Relaying of environmental signals promoting filamentous growth.

Genes annotated directly (13):
- BMH1 (14-3-3 family protein BMH1): involved in, IGI with BMH2 PMID:9215628; IEA
- BMH2 (14-3-3 family protein BMH2): involved in, IGI with BMH1 PMID:9215628; IEA
- HKR1 (Hkr1p): involved in, IBA
- KSS1 (mitogen-activated serine/threonine-protein kinase KSS1): involved in, IMP PMID:9393860
- MKC7 (aspartyl protease): involved in, IMP PMID:18591427
- MSB2 (Msb2p): involved in, IMP PMID:15256499; IMP PMID:18591427; IBA
- PLC1 (phosphatidylinositol phospholipase C): involved in, IGI with RAS2 PMID:10514491; IPI with GPA2 PMID:10514491; IPI with GPR1 PMID:10514491
- SHO1 (osmosensor SHO1): involved in, IMP PMID:18591427; IMP PMID:9744864
- STE11 (mitogen-activated protein kinase kinase kinase STE11): involved in, IMP PMID:8259520
- STE20 (mitogen-activated protein kinase kinase kinase kinase STE20): involved in, IMP PMID:8259520; IEA
- STE50 (Ste50p): involved in, IMP PMID:9738877
- STE7 (mitogen-activated protein kinase kinase STE7): involved in, IMP PMID:15456892
- YPS1 (aspartyl protease): involved in, IMP PMID:18591427

Identifier: GO:0001402
Parent terms: is a signal transduction; part of filamentous growth
